Organism: Mus musculus
Source: miEAA, GO Annotations indirect mature

microRNAs (55):
- mmu-miR-29b-1-5p
- mmu-miR-10b-5p
- mmu-miR-3572-3p
- mmu-miR-3082-5p
- mmu-miR-370-3p
- mmu-miR-466f-3p
- mmu-miR-541-5p
- mmu-miR-150-5p
- mmu-miR-292a-5p
- mmu-miR-568
- mmu-miR-466a-3p
- mmu-miR-297b-3p
- mmu-let-7b-5p
- mmu-miR-764-3p
- mmu-miR-339-5p
- mmu-miR-101a-3p
- mmu-miR-467g
- mmu-miR-1843a-5p
- mmu-miR-467d-3p
- mmu-miR-188-5p
- mmu-miR-290a-5p
- mmu-miR-338-5p
- mmu-miR-466n-3p
- mmu-miR-297a-5p
- mmu-miR-324-3p
- mmu-miR-1192
- mmu-miR-223-3p
- mmu-miR-706
- mmu-miR-297c-3p
- mmu-miR-466e-3p
- mmu-miR-666-3p
- mmu-miR-26a-5p
- mmu-miR-467f
- mmu-miR-214-3p
- mmu-miR-199a-3p
- mmu-miR-182-5p
- mmu-miR-149-5p
- mmu-miR-9-5p
- mmu-miR-7217-5p
- mmu-miR-7013-3p
- mmu-miR-124-3p
- mmu-miR-669c-3p
- mmu-miR-466q
- mmu-miR-709
- mmu-miR-495-3p
- mmu-miR-466d-3p
- mmu-miR-15a-5p
- mmu-miR-467c-3p
- mmu-miR-342-5p
- mmu-miR-99b-5p
- mmu-miR-467b-3p
- mmu-miR-155-5p
- mmu-miR-467e-3p
- mmu-miR-362-5p
- mmu-miR-10a-5p

microRNA set: cell projection organization (GO:0030030)
